Disease: X-linked monogenic disease
Species: Rattus norvegicus
Database: Rat Genome Database disease ontology annotations
Description: A monogenic disease that has material basis in mutations in genes on the X chromosome.
Identifier: DOID:0050735
Synonyms: Genetic Diseases, X Chromosome Linked; X-linked disease; X-linked genetic disease; X-linked inheritance
Parent terms: is a monogenic disease
Child terms with annotated genes: X-linked nonsyndromic deafness (9); Ogden syndrome (1); X-linked hereditary ataxia (7); congenital nonspherocytic hemolytic anemia 1 (2); dilated cardiomyopathy 3C (1); X-linked cleft palate with or without ankyloglossia (1); developmental and epileptic encephalopathy 90 (1); X-linked spermatogenic failure 5 (1); X-linked spermatogenic failure 6 (1); X-linked spermatogenic failure 8 (1); X-linked dominant disease (87); X-linked recessive disease (268); ovarian dysgenesis 2 (1); reducing body myopathy 1B (1); VEXAS syndrome (1); primary ovarian insufficiency 1 (2); cataract 40 (1); retinitis pigmentosa 6 (1); retinitis pigmentosa 3 (4); retinitis pigmentosa 2 (2); dilated cardiomyopathy 3B (2); X-linked cone-rod dystrophy 1 (2); X-linked exudative vitreoretinopathy 2 (1); optic atrophy 2 (1); X-linked cardiac valvular dysplasia (1); 46,XY sex reversal 2 (1); X-linked panhypopituitarism (1); TARP syndrome (1); Melnick-Needles syndrome (1); syndromic microphthalmia 13 (1); Abruzzo-Erickson syndrome (1); X-linked reticulate pigmentary disorder (1); Meester-Loeys syndrome (1); congenital bilateral absence of vas deferens (3); X-linked thrombophilia due to factor IX defect (1); McLeod syndrome (1); X-linked retinitis pigmentosa and sinorespiratory infections (2); alpha-thalassemia myelodysplasia syndrome (1); terminal osseous dysplasia (1); corpus callosum agenesis-abnormal genitalia syndrome (2); X-linked lissencephaly 2 (1); X-linked lissencephaly 1 (2); favism (3); Fabry disease (10); androgen insensitivity syndrome (4); combined T cell and B cell immunodeficiency (31); Aicardi syndrome (1); Thrombocytopenia 1 (2); Isolated Noncompaction of the Ventricular Myocardium (48); Hypospadias 1, X-Linked (2); Cleft Palate with Ankyloglossia (1); Selective Tooth Agenesis, X-Linked, 1 (2); X-Linked Macular Dystrophy (1); Parkinson's Disease 12 (1); Systemic Autoinflammatory Disease, X-Linked (1); X Inactivation, Familial Skewed, 1 (1); X-Linked Thrombophilia due to Factor VIII Defect (1); X-Linked Thrombocytopenia, with or without Dyserythropoietic Anemia (2); X-Linked Hypogammaglobulinemia (1); Thyroxine-Binding Globulin Deficiency (1)
Further genes annotated only to more specific terms: 511
Evidence codes: ISO sequence orthology

Genes annotated directly (5):
- Avpr2 (arginine vasopressin receptor 2): ISO from CTD PMID:19703807
- Med12 (mediator complex subunit 12): ISO from ClinVar PMID:25741868
- Msl3 (MSL complex subunit 3): ISO from CTD PMID:30224647
- Frmpd4 (FERM and PDZ domain containing 4): ISO from ClinVar PMID:25741868
- Usp9x (ubiquitin specific peptidase 9, X-linked): ISO from ClinVar PMID:25741868
